Organism: Saccharomyces cerevisiae S288C
Source: Saccharomyces Genome Database phenotype annotations

Genes whose perturbation gives this phenotype (1):
- ADE12 (adenylosuccinate synthase): overexpression, classical genetics, significant 7-fold reduction in 6-N-hydroxylaminopurine (HAP)-induced mutagenesis at the CAN1 locus PMID:40331943

Phenotype: mutation frequency: decreased (N(6)-hydroxyadenine)
Parent terms: is a mutation frequency: decreased
